Bacterial Eye Infections
Homo sapiens, Rat Genome Database disease ontology annotations

Infections in the inner or external eye caused by microorganisms belonging to several families of bacteria. Some of the more common genera found are Haemophilus, Neisseria, Staphylococcus, Streptococcus, and Chlamydia.

Identifier: DOID:9005473
Synonyms: Bacterial Eye Infection; Bacterial Ocular Infection; Bacterial Ocular Infections
Parent terms: is a bacterial infectious disease; is a Eye Infections
Child terms with annotated genes: ocular tuberculosis (1); Bacterial Keratitis (15); bacterial conjunctivitis (7); hordeolum (1)
Evidence codes: EXP inferred from experiment

Genes annotated directly (2):
- TLR2 (toll like receptor 2): EXP from CTD PMID:23661603
- CXCL8 (C-X-C motif chemokine ligand 8): EXP from CTD PMID:23661603

Further genes annotated to more specific terms (20):
- ICAM1 (intercellular adhesion molecule 1)
- TLR5 (toll like receptor 5)
- MYD88 (MYD88 innate immune signal transduction adaptor)
- IL10 (interleukin 10)
- ADNP (activity dependent neuroprotector homeobox)
- IL1B (interleukin 1 beta)
- TSLP (thymic stromal lymphopoietin)
- LY96 (lymphocyte antigen 96)
- MMP9 (matrix metallopeptidase 9)
- TNF (tumor necrosis factor)
- IL1R1 (interleukin 1 receptor type 1)
- CEBPB (CCAAT enhancer binding protein beta)
- MUC1 (mucin 1, cell surface associated)
- IL1RN (interleukin 1 receptor antagonist)
- HLA-B (major histocompatibility complex, class I, B)
- IL6 (interleukin 6)
- IL17A (interleukin 17A)
- IL18 (interleukin 18)
- TLR4 (toll like receptor 4)
- COL1A1 (collagen type I alpha 1 chain)
